Relations of Homo sapiens CCDC93 in MSigDB transcription factor motif sets, through Pathway Commons

CCDC93 has its expression controlled by NRF1; PAX4.